Organism: Homo sapiens
Source: Enrichr library Orphanet Augmented 2021
Set type: genes associated with a disease
Resource: http://www.orphadata.org/

Genes (101):
- LCE5A (late cornified envelope 5A)
- SLC39A2 (solute carrier family 39 member 2)
- FAM25C (family with sequence similarity 25 member C)
- SERPINB13 (serpin family B member 13)
- LIPM (lipase family member M)
- LCE2D (late cornified envelope 2D)
- BPIFC (BPI fold containing family C)
- CAPNS2 (calpain small subunit 2)
- IL36RN (interleukin 36 receptor antagonist)
- S100A7A (S100 calcium binding protein A7A)
- PLA2G2F (phospholipase A2 group IIF)
- LGALS7B (galectin 7B)
- ACER1 (alkaline ceramidase 1)
- KRT6B (keratin 6B)
- KPRP (keratinocyte proline rich protein)
- KRT78 (keratin 78)
- LCE3D (late cornified envelope 3D)
- CLEC2A (C-type lectin domain family 2 member A)
- BNIPL (BCL2 interacting protein like)
- KPLCE (KPRP N-terminal and LCE C-terminal like protein)
- SLURP1 (secreted LY6/PLAUR domain containing 1)
- SPRR2E (small proline rich protein 2E)
- SPRR1B (small proline rich protein 1B)
- LCE2B (late cornified envelope 2B)
- WFDC5 (WAP four-disulfide core domain 5)
- SPRR1A (small proline rich protein 1A)
- KRT72 (keratin 72)
- S100A7 (S100 calcium binding protein A7)
- CDSN (corneodesmosin)
- AADACL2 (arylacetamide deacetylase like 2)
- FOXN1 (forkhead box N1)
- SACK1C (scaffolding CK1 anchoring protein C)
- CERS3 (ceramide synthase 3)
- LCE4A (late cornified envelope 4A)
- LCE1D (late cornified envelope 1D)
- CWH43 (cell wall biogenesis 43 C-terminal homolog)
- THEM5 (thioesterase superfamily member 5)
- KRT10 (keratin 10)
- IL38 (interleukin 38)
- DSC1 (desmocollin 1)
- LORICRIN (loricrin cornified envelope precursor protein)
- RPTN (repetin)
- DCD (dermcidin)
- FAM25A (family with sequence similarity 25 member A)
- LY6D (lymphocyte antigen 6 family member D)
- CD1A (CD1a molecule)
- SCGB2A2 (secretoglobin family 2A member 2)
- LCE2C (late cornified envelope 2C)
- SPRR4 (small proline rich protein 4)
- CALML3 (calmodulin like 3)
- ASPRV1 (aspartic peptidase retroviral like 1)
- SBSN (suprabasin)
- TGM3 (transglutaminase 3)
- SERPINA12 (serpin family A member 12)
- DSG1 (desmoglein 1)
- LCE1C (late cornified envelope 1C)
- KRTDAP (keratinocyte differentiation associated protein)
- LIPK (lipase family member K)
- NEU2 (neuraminidase 2)
- KRT1 (keratin 1)
- PLA2G4E (phospholipase A2 group IVE)
- SPRR2B (small proline rich protein 2B)
- CRCT1 (cysteine rich C-terminal 1)
- IL37 (interleukin 37)
- PGLYRP4 (peptidoglycan recognition protein 4)
- FAM25G (family with sequence similarity 25 member G)
- LCE1A (late cornified envelope 1A)
- ALOX12B (arachidonate 12-lipoxygenase, 12R type)
- GSDMA (gasdermin A)
- LCE3E (late cornified envelope 3E)
- MUCL1 (mucin like 1)
- CARD18 (caspase recruitment domain family member 18)
- MT4 (metallothionein 4)
- CASP14 (caspase 14)
- KRT2 (keratin 2)
- KCNJ18 (potassium inwardly rectifying channel subfamily J member 18)
- PSAPL1 (prosaposin like 1)
- KRT71 (keratin 71)
- LCE1E (late cornified envelope 1E)
- KRT6C (keratin 6C)
- KRT73 (keratin 73)
- LCE2A (late cornified envelope 2A)
- CYP4F22 (cytochrome P450 family 4 subfamily F member 22)
- FAM25BP (family with sequence similarity 25 member B, pseudogene)
- AQP3 (aquaporin 3 (Gill blood group))
- LCE1B (late cornified envelope 1B)
- LCE1F (late cornified envelope 1F)
- KRT77 (keratin 77)
- LGALS7 (galectin 7)
- SDR9C7 (short chain dehydrogenase/reductase family 9C member 7)
- LCE6A (late cornified envelope 6A)
- KRT74 (keratin 74)
- FLG2 (filaggrin 2)
- PGLYRP3 (peptidoglycan recognition protein 3)
- CALML5 (calmodulin like 5)
- KRT25 (keratin 25)
- FRG2HP (FSHD region gene 2 family member H, pseudogene)
- LY6G6C (lymphocyte antigen 6 family member G6C)
- SPRR2G (small proline rich protein 2G)
- SERPINB12 (serpin family B member 12)
- IVL (involucrin)

Gene list: Superficial epidermolytic ichthyosis ORPHA:455
